# BPH-608

Organism: Homo sapiens
Source: Probes & Drugs

Targets (4):
- BTS1: biochemical pActivity 7.34
- FDPS (farnesyl diphosphate synthase): inhibitor
- GGPS1 (geranylgeranyl diphosphate synthase 1): inhibitor; biochemical pActivity 7.22
- UPPS: biochemical pActivity 4.74
